left ventricular noncompaction
Danio rerio, Alliance of Genome Resources disease annotations

An intrinsic cardiomyopathy characterized by distinctive (spongy) morphological appearance of the LV myocardium.

Identifier: DOID:0060480
Synonyms: left ventricular hypertrabeculation; LVNC; ncCM; non-compaction cardiomyopathy
Parent terms: is a intrinsic cardiomyopathy; is a Isolated Noncompaction of the Ventricular Myocardium
Child terms with annotated genes: dilated cardiomyopathy 1S (13); Dilated Cardiomyopathy with Left Ventricular Noncompaction (2)
Evidence codes: IEA electronic annotation

Associated genes (9):
- chd4a (chromodomain helicase DNA binding protein 4a): implicated via orthology, IEA based on Chd4 (Mmu)
- chd4b (chromodomain helicase DNA binding protein 4b): implicated via orthology, IEA based on Chd4 (Mmu)
- dtna (dystrobrevin, alpha): implicated via orthology, IEA based on DTNA (Hsa)
- mib1 (MIB E3 ubiquitin protein ligase 1): implicated via orthology, IEA based on MIB1 (Hsa)
- mt-atp6 (ATP synthase 6, mitochondrial): implicated via orthology, IEA based on ATP6 (Sce)
- prdm16 (PR domain containing 16): implicated via orthology, IEA based on Prdm16 (Mmu)
- slc39a8 (solute carrier family 39 member 8): implicated via orthology, IEA based on Slc39a8 (Mmu)
- ywhae1 (tyrosine 3-monooxygenase/tryptophan 5-monooxygenase activation protein, epsilon polypeptide 1): implicated via orthology, IEA based on Ywhae (Mmu)
- ywhae2 (tyrosine 3-monooxygenase/tryptophan 5-monooxygenase activation protein, epsilon polypeptide 2): implicated via orthology, IEA based on Ywhae (Mmu)

Further genes annotated to more specific terms (14):
myhz1.1 myhb myhz1.2 mybpc3 smyhc3 myh7l myhc4 smyhc2 myh6 myh7 myhz2 myhz1.3 smyhc1 myhz1.1l
